Gene set: gabpa
Species: Homo sapiens
Database: Harmonizome dataset GeneRIF Biological Term Annotations
Description: GA binding protein transcription factor, alpha subunit 60kDa. This gene encodes one of three GA-binding protein transcription factor subunits which functions as a DNA-binding subunit. Since this subunit shares identity with a subunit encoding the nuclear respiratory factor 2 gene, it is likely involved in activation of cytochrome oxidase expression and nuclear control of mitochondrial function. This subunit also shares identity with a subunit constituting the transcription factor E4TF1, responsible for expression of the adenovirus E4 gene. Because of its chromosomal localization and ability to form heterodimers with other polypeptides, this gene may play a role in the Down Syndrome phenotype. Two transcript variants encoding the same protein have been found for this gene. [provided by RefSeq, Oct 2010] (NCBI Entrez Gene Database, 2551)
Set type: biological term
Association: gene-biological term associations from literature-supported statements describing functions of genes
Measurement: association by literature curation

Genes (11):
- E2F1 (E2F transcription factor 1)
- E2F4 (E2F transcription factor 4)
- E2F6 (E2F transcription factor 6)
- ELK1 (ETS transcription factor ELK1)
- EP300 (EP300 lysine acetyltransferase)
- ESRRG (estrogen related receptor gamma)
- GABPA (GA binding protein transcription factor subunit alpha)
- GABPAP1 (GABPA pseudogene 1)
- METTL23 (methyltransferase 23, arginine)
- MIR378A (microRNA 378a)
- PPARGC1B (PPARG coactivator 1 beta)
